# L-alanine:glyoxylate transaminase activity

Organism: Rattus norvegicus
Source: Gene Ontology annotations
Aspect: molecular function
Evidence codes: IBA biological aspect of ancestor; IDA direct assay; IEA electronic annotation; ISO sequence orthology; ISS sequence or structural similarity

Catalysis of the reaction: L-alanine + glyoxylate = pyruvate + glycine.

Genes annotated directly (3):
- Mgat4a (alpha-1,3-mannosyl-glycoprotein 4-beta-N-acetylglucosaminyltransferase A): enables, ISS
- Agxt2 (alanine-glyoxylate aminotransferase 2): enables, IDA PMID:2123486; IDA PMID:6803844; IEA; ISS; 2 more
- Agxt (alanine--glyoxylate aminotransferase): enables, IDA PMID:12383475; IEA; ISS; IBA; 1 more

Identifier: GO:0008453
Synonyms: alanine-glyoxylate aminotransferase activity; alanine-glyoxylate transaminase activity
Parent terms: is a L-alanine:oxo-acid transaminase activity
